Reduced tendon reflexes
Homo sapiens, Enrichr library DisGeNET

Set type: genes associated with a disease
Resource: https://www.disgenet.org

Genes (53):
ACTA1, ADCY6, APOB, ATM, CNTNAP1, CNTNAP2, CPT1A, DHH, DPM3, ERCC1, ERCC2, ERCC5, ERCC6, FUZ, GBE1, GJB1, HACD1, HRAS, HSPB1, ITGA7, KRAS, LGI4, MAP3K20, MFN2, MT-ATP8,
MT-TL1, MTTP, MYL2, NRAS, OPA1, PEX1, PEX10, PEX11B, PEX12, PEX13, PEX14, PEX16, PEX19, PEX2, PEX26, PEX3, PEX5, PEX6, RMRP, RRM2B, SAR1B, SCN4A, SELENON, TPM2, TPM3,
TRIM37, TWNK, VANGL1
